microRNA set: MYOC
Species: Homo sapiens
Database: miEAA, miRTarBase mature

microRNAs (1):
hsa-miR-204-5p
